Organism: Homo sapiens
Source: Enrichr library PFOCR Pathways 2023
Set type: genes read from a pathway figure of a published paper
Resource: https://pfocr.wikipathways.org/

Genes (9):
- MVD (mevalonate diphosphate decarboxylase)
- DHCR7 (7-dehydrocholesterol reductase)
- HMGCR (3-hydroxy-3-methylglutaryl-CoA reductase)
- HMGCS1 (3-hydroxy-3-methylglutaryl-CoA synthase 1)
- PMVK (phosphomevalonate kinase)
- DHCR24 (24-dehydrocholesterol reductase)
- IDI1 (isopentenyl-diphosphate delta isomerase 1)
- MVK (mevalonate kinase)
- LSS (lanosterol synthase)

Gene set: PMC7825801 F2
Study: PMC7825801
